Human herpesvirus 2 strain 333: curated Gene Ontology annotations
Source: UniProt-GOA
Evidence codes: IDA direct assay; IMP mutant phenotype; ISS sequence or structural similarity; TAS traceable author statement

receptor ligand activity (molecular function, GO:0048018)
- gD (Envelope glycoprotein D): enables, IDA (has input UniProtKB:Q15223; part of symbiont entry into host cell) PMID:25231300

virus receptor activity (molecular function, GO:0001618)
- gB (Envelope glycoprotein B): enables, TAS PMID:11602758

DNA-templated viral transcription (biological process, GO:0039695)
- UL48 (Tegument protein VP16): involved in, ISS

coreceptor-mediated virion attachment to host cell (biological process, GO:0046814)
- gD: involved in, IMP in interaction with taxon 9606 PMID:12915581

fusion of virus membrane with host plasma membrane (biological process, GO:0019064)
- gD: involved in, IDA in interaction with taxon 9606 PMID:12915581; involved in, IDA PMID:11602758

symbiont entry into host cell (biological process, GO:0046718)
- gD: involved in, IDA PMID:25231300

host cell nucleus (cellular component, GO:0042025)
- UL48: located in, ISS

viral tegument (cellular component, GO:0019033)
- UL48: located in, ISS

virion membrane (cellular component, GO:0055036)
- gD: located in, ISS
